# NKX2-4

Organism: Homo sapiens
Source: Harmonizome dataset JASPAR Predicted Human Transcription Factor Targets 2025
Set type: transcription factor
Association: target gene-transcription factor associations predicted using known transcription factor binding site motifs
Measurement: association by computational motif search

Genes (2500):
H4C15, PRR20E, SPNS1, GPAA1, H3C7, H2AC11, SLC39A13-AS1, MPC1L, HERC6, CCZ1B, ARHGEF7, SH2D3C, CDC42SE1, GABPB2, FANCG, CD99, MAP1LC3C, DACT1, NAPSA, SLC35G6, ZNF444, IL9R, GJA5, SPDYE8, YIPF4,
UBE4A, RCBTB1, ALOX15B, SLC11A1, SGK3, GMNN, TTC24, SAA2, LRTM1, LINC02560, TMSB10, MBLAC1, CD1E, RAB43, ARHGEF18, SPEM3, HLA-DQB2, FAM25G, SLC6A16, GRID2IP, CARHSP1, VIL1, P2RX6, SPANXA2, COPS3,
SCARB1, H3C13, RPS9, S100Z, PROC, ACSM5, H2BC4, GTF2H3, EIF2B1, CARNS1, KAT5, ZNF77, PKIG, SLC48A1, BRIP1, DPPA4, ZNF597, L1TD1, SLC25A2, CEP55, ATAT1, RNF7, ARLN, KDM1B, TPMT,
TMEM39B, RDH8, PAGE1, TRIM49D2, PRNP, TGFBRAP1, VHL, FICD, PRR14, B3GLCT, RNF150, CORO7-PAM16, MILR1, SLC6A13, FUNDC1, FGGY, AREG, COLEC11, PP2D1, LGALS9C, SBDS, ESRRB, HDHD2, LIPC, CFAP95,
TLR9, ATP5MG, GLRA2, CNDP2, PDZD9, IFNAR2, SLC4A9, AMPD2, DKK2, CENPS-CORT, NOP53, PLVAP, FZR1, TMIGD1, TMPRSS4, COPS5, OBP2A, MLLT11, KLHL31, RPL14, NLRP7, HPCA, LRIF1, PPP2R1B, DHX34,
MARCHF2, SMARCD1, PLEKHM2, EFHD1, HNMT, GCDH, GABRG2, PWWP3A, CLK3, GPATCH1, TBC1D25, IFT22, ARL9, TET2, ASCL5, DUSP14, WFDC8, RPLP2, CATIP, OR6F1, HS2ST1, SELENOF, CTAGE8, PKN1, SLC6A4,
CX3CR1, APOL5, CPNE1, S100A5, CXCL8, RAB3GAP1, PIWIL3, SMOX, CLPP, ZNF324, DNAJB6, OR2C1, TNXB, KCNA2, NIBAN2, MCTS2, ZNF623, SPDYE18, OTUB1, ERVV-1, RPL15, N4BP1, IPO9, TIFA, AP1M2,
CFAP300, IL3RA, ERICH5, CHRNE, MINDY3, LIMK1, SCARA3, TAF7L, ERMP1, ECSIT, OR8D1, NPIPB6, ZBED1, DHRSX, TRIM6-TRIM34, RAD54L2, REX1BD, THOC1, LRFN3, MRLN, TMEM108, MTDH, OR52A5, TNFRSF8, FGF17,
CNOT6, EPB41L1, SRGAP2, FXYD2, DNAJC10, SPATA16, TOMM7, ENG, TMEM218, ZNF680, SLC38A12, OR7G2, DNALI1, ATCAY, EMSY, RANGRF, TFF3, HMMR, VSIR, VPREB3, NLRP4, KLK10, MED24, TRIM73, TMSB4Y,
ARHGEF6, SNAPC2, PPFIBP1, ADD3, LRRC37A3, ADCK1, SAXO1, PNPO, ZAR1L, CSRNP1, SPDYE16, ACKR1, ZNF880, DEFB129, EIF1B, UQCRH, TMEM41B, ZNF157, ATG4D, FFAR2, TPR, PRLH, CDK5RAP1, RAB2B, RFC2,
IDI2, MAF1, LONP2, OR2L8, TBCEL, LINC02854, PCYT1B, HSDL2, TMEM156, APOBR, SULT1C4, LOC107987479, CERS4, LDHA, SLC7A9, DNAI7, ZZZ3, OSGEPL1, PSMA7, SMYD5, PLEKHO2, TARDBP, OSBP2, ING5, DTYMK,
SHCBP1, KLHL28, ABCD2, GPNMB, MMACHC, SAMD9L, PPP6R3, PXMP2, ZNF222, SMIM31, RPP14, HTD2, TNFRSF10A, IFITM2, DDIT3, TRIM64, DEFB131A, FOXR2, PGAM4, TM4SF18, XAGE3, PDE6G, CRIPTO3, NDUFB7, LGSN,
CLDN24, PRAP1, SPATA12, SLC27A2, CLSTN1, TSPO2, TMEM216, TMCO2, ZBTB3, ATP11C, SRRM5, DGUOK, GEMIN2, SEH1L, SSR1, RIPOR3, TJP3, FANCD2OS, EIF3J, RUNX2, CFAP73, EIF1, SLC25A27, CYP39A1, PSMD2,
AARD, TVP23C-CDRT4, DPRX, VN1R5, FDX1, C1QTNF1, ACOT4, SMIM5, NIPSNAP2, THUMPD1, CENPC, H6PD, FAM9B, PRR19, OR4X2, CATSPER2, DAPP1, ETV3L, DIABLO, COMMD4, NEU3, OR5BS1, LHFPL7, DCUN1D3, ERI2,
ATF7, KDSR-DT, GSX2, PRDX4, GLIPR1L1, ZGLP1, DNAJC8, XCR1, RPS21, DDB2, ZNF487, TMEM191C, IFT140, FNTA, PPM1N, CRAMP1, WASL-DT, ZNF687, RTEL1, TRIM44, KDELR2, GNPDA1, UVRAG, KHDC1L, ADCK5,
DHRS2, PDE12, HOGA1, IFNL2, TXLNA, SETSIP, S100PBP, SERPIND1, PLAUR, BANP, PLEKHA6, TIPE2, CGN, LIG4, ABHD13, AKTIP, SPCS1, SCGB1D4, CENPO, MORN5, NDUFA8, MPP2, SPOPL, SLC5A11, SOS1,
PKD1L2, DUS2, PIH1D1, RERE, ADAMTS13, SELENOP, H3-7, ORAI2, POP7, NDUFC2, IFIT2, TMEM62, AWAT2, ZBTB37, PLA2G1B, ARL13A, XRCC3, DAZAP2, MLST8, ARHGAP8, STON1-GTF2A1L, PPP1R8, CDPF1, TM4SF20, TSPAN32,
GPATCH4, COX5A, LGALS9, CYSRT1, SH2B2, OTUD1, DPY19L3, HROB, TYMS, CDH15, BEND2, RNF8, DMAC2, NFAM1, PIGL, MCM5, HCFC1, CALR3, LAMC3, FLT3LG, GALC, PDPK1, FBXO16, RAB21, CNOT3,
BAZ1A, CLDN14, SPAG4, FBF1, MOGAT1, PRPF31, TPSB2, ARHGEF2, TFAP2D, SH2B3, MED12, CRCP, STOX1, CDKL1, ANKRD42-DT, ZNF524, PLIN2, CTRB1, EXOSC3, SPANXB1, PDE4C, ANXA1, STOML1, PML, GPR84,
ESS2, ZNHIT6, SRFBP1, ITIH2, CDH20, LGALS7B, NECTIN3, TPP2, MYDGF, DMAP1, EEF1AKMT4-ECE2, TTC23, LYPD6, MAP4K4, DIPK2B, ZSCAN22, LGALS3BP, TAF12, MRPL4, GNAT1, SLC22A25, NACA, FGR, ALPK1, PIAS2,
NDEL1, SCRG1, ETFDH, NUDT7, UBL7, RRAS2, PLXNB3, SLC10A4, NAA60, RGS18, ZBTB9, RBMY1D, KAT8, BRS3, IL1R2, IRF1, MPV17L, RPS3, PCDHAC2, SLC39A5, XAGE1A, ARSI, NXF2, PRPH2, PRPS1L1,
NUP205, CDH17, METTL15, RRAD, MAGEA3, TMEM17, SANBR, NAT9, CSAG1, WNT1, HRNR, NLK, GTPBP6, PYGM, RHOBTB3, WWTR1, TMEM184C, RALGAPB, UBE2Z, ICE2, ATF6B, KYNU, GPR88, STS, NUP155,
RARB, LHFPL1, VCAM1, HSF4, ZXDC, NMUR2, PRSS53, OTOP3, UBE2I, MBD5, DUSP13B, ARHGAP25, ORC5, MBD4, DNTT, GYPE, DDX25, PUS3, ZC3H12D, CPNE8, RDH12, TMEM191B, CDSN, NPIPB7, PAPPA2,
GNPTAB, FBXO43, PRSS36, PRX, BRCA2, NOL6, CATSPER3, KRT20, KCNJ8, CORT, FAM240B, RNF138, MMRN1, BOK, RDM1, ANO5, STIM2, OCM, ROS1, MED16, FANCC, FIRRM, ODR4, PLAU, CKAP5,
MDH2, PRDX1, TRIM48, APH1B, RPLP0, GSTM2, VASH2, SGSM3, RBMS2, SH3BGRL2, FAM32A, BEST4, CLEC3A, MS4A13, KANSL3, FER1L5, ZNF337, TBX3, MRC1, CSF1R, PHGDH, OR5C1, GOT1L1, NUTM2G, SYT12,
PMPCB, SPTSSA, NADK, CRKL, SLAMF8, XG, ACTBL2, MSH6, GOLGA8B, PPIP5K2, GIN1, SLC12A5, CEACAM7, OR14A16, AKNA, EPN2, GNG14, IP6K3, DNAJC21, ARB2A, PDCD2L, POLR1B, TGIF1, H2BW2, CLINT1,
OR7A10, PLEKHH2, EIF3D, WDR26, ZNF622, BPIFB1, SH3D19, FBLN5, RUBCNL, PRR9, PDK2, MICB, RNF13, MIURF, CLPSL2, TAF11L11, CGB8, COPZ2, CC2D1A, KCNJ6, PRR23E, NUP210L, OR4D9, EPHX4, HMGCL,
KIF20B, TMEM123, OR4K15, RAD51C, CLN8, SFI1, VPS11, CD34, ASMT, P4HTM, MYO1E, CIITA, TMEM174, SAP30, SCAMP2, SPMIP11, URB2, RFX2, MRPL3, DARS2, TRHR, ZNF69, NENF, WNT8A, FAM221B,
TSPAN3, SNRNP35, TLCD3B, TMEM278, NME1, IPO5, CLEC6A, RNF14, AP5M1, CSRP3, TCIM, DGKK, CD80, PTPRD, RSPH9, SYNPO2L, OR51E1, HOXC5, DNAJC5, WDR7, OR6C74, ACAD10, C6orf89, ERO1B, RAB10,
CALR, SHPRH, SPDYE4, MPZ, ZNF331, SNAPIN, SLC38A1, DDX43, CNN1, NDUFA6, PYCR2, GLMN, CDX4, MYCT1, CLPTM1, RFX4, DAND5, FBXW2, CDC50A, PDZD2, OR4C16, MYO1A, PSMC6, WDR36, GDNF,
CD200, CDK11B, MAGEA1, TMT1B, PPP1CC, FMO1, ZNF562, AHSG, CPHXL, MGAM2, CYP2C19, PLEKHA7, TP53I3, CALHM6, TNRC6A, SLC1A3, FAM89B, ZNF491, TANK, MAPK8IP3, GGT1, RPL29, CTNND1, CHEK2, HDHD5,
OR11A1, ARL17B, CFAP69, GPX7, DOC2A, NIP7, BCAP29, FAM9A, PABIR1, OR1L1, STK17B, ACSM1, KLF2, RHBDD2, LDLRAP1, MRFAP1, RNF146, PCDH18, TOMM5, NHERF4, KHDRBS2, MED27, SSUH2, ZNF710, SCGB1C2,
PI16, KCTD7, CD163L1, ZNF705D, KIF5A, HVCN1, EVPLL, SELENOT, SNPH, EMC7, PGBD4, USP50, DNAH14, MTRFR, ADAD1, ZNF280A, CST3, SLAMF9, PRAMEF10, NSUN7, MFN2, TNFAIP8L2-SCNM1, OVOL3, CTSW, MTPN,
GPR108, TRIP10, INPP5D, AVPI1, ALDH18A1, POTEG, OR1I1, MOB1B, SCYL1, RAB11FIP1, EXTL3, MRPL43, MTG1, PARG, UBD, CRYGB, AP5S1, AKAP14, GMEB1, OR7C2, GPX4, SLC39A8, ZYG11B, LETMD1, COL26A1,
CACNA1D, CEMIP2, ANTKMT, ELANE, PMF1-BGLAP, PSORS1C2, DCBLD1, DAGLB, G3BP1, ARID4A, F2RL3, TMBIM1, CEPT1, STMN3, GALR2, HNRNPCL4, STX1B, DEFB131B, CNIH2, KCTD18, ANKLE1, TBC1D26, GTPBP4, EPX, CXCL10,
CDYL, PPP1R13L, FZD9, GLOD5, PGM1, GORASP2, UCP3, EEPD1, CREB3L3, OR52W1, TBX22, KAT2A, DNAAF4, CEP89, FAAP24, TCEAL9, GPRC5C, KIZ, ARL14EPL, EIF5AL1, GAST, GALT, TRAPPC10, KRTAP21-3, DRD3,
TMEM98, WDR25, NBEAL2, HSH2D, MAGI3, ZNF525, GARRE1, NFKB2, DMRT3, TRIR, HEMGN, SLFN12L, GTF3C1, OR9I1, KLK14, IL27, ZNF843, PRSS21, ODAD1, CANX, CCDC197, SRP54, GNAO1, TUBGCP4, GNL2,
SCYGR6, ZNF93, SEC14L2, METTL16, KRI1, M1AP, CIROZ, EPN3, AICDA, TERF2, DNAJC6, ELAPOR1, SCAND3, RAB19, PRDM13, CLEC1B, ADGRE3, SMAD4, RPS19, CAPN11, SULT1B1, GYG1, INSL5, LGALS3, SUPT7L,
DEFB116, FXN, OLFML2A, SPACA4, CDK12, FSTL5, ZRSR2, KRT4, ZNF671, SPATA6L, MLF2, SERPINB12, WDR3, OR6Q1, SLC35G2, S100A11, DEDD2, DDN, VPS72, CCDC159, SPANXA1, SPANXD, GOLT1A, GBA1, ZCCHC3,
METTL1, WNT5A, ATP6V1E1, HEXD, POTEB3, LYG2, FDCSP, MRO, METTL25, RGPD1, OR4D11, PCDHA6, CAPZA3, PLCZ1, ZC3H12B, ZC4H2, RAB26, ABHD11, SEC23IP, CCT5, ATPSCKMT, ZNF292, TTR, DPH1, HTN1,
STOX2, MS4A18, PRR13, USP7, RPL4, HYPK, SELENOV, RRAS, TAF4B, GIMAP5, MED28, PPM1E, TVP23B, F12, BCL7B, ANAPC16, CNKSR3, PRKCH, GPHB5, MS4A4E, ZNF728, NF2, CELA2B, PIGQ, NHLRC4,
HSCB, XRCC5, WDFY4, CD160, TEX14, SPPL2B, LSM7, CD4, IGBP1C, BAG2, ALKBH8, WIPI1, MUC6, STIP1, SIGMAR1, CMC4, ASCC2, SIRPD, UBB, TRMU, CRISP2, SEC14L1, TEX13D, IFT54, KLC3,
ITGAD, ZBTB24, PRAMEF1, PRAMEF26, CHRNG, ACP5, KRTAP11-1, CYP3A7-CYP3A51P, REXO2, ALKBH6, EDN1, IKBKB, FBXL15, ZNF469, ADH7, PCDHB3, IGSF21, TGIF2, NHLRC1, EQTN, PALMD, CEP76, MUSK, CNTN2, LAMP1,
SLC9A7, SPINT4, ZNF223, AMY2A, CYP2C8, IL17RD, KATNAL1, ALDH16A1, NXT2, EEF1G, CLEC18B, SLK, IL33R, IL18R1, SLC27A3, DUSP9, ABCB5, PSMC2, EDDM3A, PRMT3, ZNF236, TGM7, RBMXL3, ARPC1A, ZNF575,
ERVV-2, CEBPG, RACK1, EMC3, STK26, NCOA7, SLC25A17, CLDN22, PRORP, ITPK1, CFHR3, SCAMP4, LONP1, CAPN6, NEUROD2, ITGA10, MAPK1IP1L, PAFAH1B1, NOP58, MAFF, OGFOD2, KISS1R, CTHRC1, NUCB1, CNIH4,
UTP11, DYNC2I2, IL38, CLCA4, GTF2IRD2B, LDHD, IL5, RNASEH2A, APOBEC3B, ACTR2, TRAF3IP2, MMP26, MAGOHB, EEF1A1, NLRP2B, SLC67A1, CCNI2, CRY2, S100A8, ZNF723, PMM1, ATP2C2, DYDC2, DOK4, ANKRD12,
NAPEPLD, LTA4H, WDR13, NBPF19, SLC35B3, TMPRSS9, UBQLN3, CALB2, KLK11, AP1S1, POU5F1, SND1, FOLR2, FASN, HOXB4, DYM, COL5A2, MRGPRX4, ABCC10, INSL3, NMRK2, HNRNPH1, FAM43B, PDHX, MRPL53,
ZNF585A, TFB2M, CNST, RFXANK, HSFX4, CAMKK1, TRIM31, ASDURF, DSPP, LOC105378220, SLC60A2, PGCKA1, CRHBP, ITPRIPL1, MARVELD2, ITCH, RAD9A, AQP11, GPBAR1, FCGR1A, ACO1, ZNF891, PRSS48, TGM2, ZNF354A,
DNAAF3, TCF7L2, PDF, OR1K1, ARMCX5-GPRASP2, H2BK1, TAF1A, CYP2D7, C3, NEIL2, FAM110A, PARP14, GAS2L2, PIKFYVE, POLR2J3, ZNF839, IGFL1, SLC39A14, RNASE7, INSYN2B, MYCBPAP, ADCY4, NPM2, ZNF12, SGIP1,
WFDC1, ALPK3, MAPRE2, ELOF1, IL12RB2, SLTM, TXNIP, REC8, IFT172, FTSJ1, CERS6, RGS20, PLOD3, TSPYL1, TTLL13, MEN1, SLA2, KANSL1, EFEMP2, CAMK2A, PLA2G2D, SLC7A8, NR0B2, IVL, DSC3,
TMEM275, SPATA17, RFX8, ARTN, TMEM144, DLAT, NSRP1, CRPPA, APBA3, DLX2, SNU13, NLE1, PPP1R9B, DLEC1, INTS6L, CLDN34, CD248, SCTR, CLCA1, CMA1, OR56A3, FAABTP, CCIN, SLITRK4, UBE2B,
CDKL3, ADGRL3, IL17RE, USP49, RAD50, CLDN25, SLC12A3, PMEL, PTPN18, ZFP57, PSMC5, PHYHD1, RIPPLY1, TUBB, FIBP, AKR1C3, RCHY1, TEX11, CREG1, FAM47A, KRTAP10-11, SCART1, GABPA, SUN5, SIPA1,
HNF1A, QRICH2, POLD4, SOAT1, SPDYE11, SPDYE17, SPDYE12, CHMP4B, RAP2A, IFNL1, ZSCAN25, LRFN4, FAHD2A, UBLCP1, NDRG1, SLC35A2, LRRC28, RPRD1A, USP51, DPH5, NAALADL1, TNFAIP2, CASTOR2, SLC39A2, ZNF114,
CCDC51, CENPN, CDRT15L2, NBPF4, UNC5C, TRAF1, SCFD1, TMEM63B, SERP2, MSMB, ZNF84, OLAH, RAB5B, GPX2, CRYBB2, MIPEP, PRSS51, GCNT1, GFM2, OR1L3, PXDNL, MMP28, SHISAL1, DNAJC3, PLSCR3,
GLT6D1, H2BC15, TELO2, PCDHB16, OR2T3, COL17A1, SULT1A1, IZUMO2, PLIN1, DOCK9, TRRAP, KIN, STYK1, GARIN1B, HMOX1, PFDN6, MC4R, CLHC1, GPC4, KRT25, TRIM43B, HDAC8, CNRIP1, ARFGEF2, TMEM150B,
STK31, DOP1B, LYAR, ZBTB49, TIMP4, DHDDS, SDR39U1, NDUFS6, ATP6V0A4, TMEM132E, DHX58, IL17B, CYP2C18, ACOT12, SERPINI2, SPANXN1, ARMC2, PECAM1, F7, DUOX1, RNF113B, PPIAL4A, PPIAL4E, PPIAL4C, OR4D10,
MCHR2, CAMK4, ZIC4, RBM10, ARHGAP27, MVP, ITFG1, TP53I13, TRIM72, KBTBD2, MAGEA12, IFITM10, CELA2A, HMGA2, RAB11FIP5, ZNF446, PSMA3, AOX1, EGLN2, THUMPD3, GFI1B, UCKL1, PDYN, TCEAL8, MTERF3,
GRIA4, GPHN, ZNF212, ADIPOQ, ANKRD7, TSHR, MOGS, H2AB2, CARD18, DTWD2, MMAB, OR10J4, RO60, ADCY10, FBN1, TNPO2, HAT1, CA7, TC2N, BAZ2A, TGM3, POMT1, HIP1, STEAP1, SYPL1,
DTWD1, FAM227B, KCNIP2, PROX1, TRAIP, OR5H2, RRAGA, CXCR1, ERBB2, OR4C15, SHOC1, ZNF513, CCDC187, BPY2B, BPY2, MAP3K13, ADAM10, SMR3A, ARHGAP31, KIF18A, ABCG1, ANGPTL1, CENPE, CLEC4C, ECD,
H3Y2, EPHA6, EPPK1, TMEM147, COMMD2, SKAP2, NAALADL2, TNIP3, BAHD1, KLHL13, RHOBTB2, SPDL1, TFDP3, FBXO28, RPS6, SLC35F6, GALP, CCDC146, FAM234A, GRAMD1C, SEC11C, RAB14, KIF1A, CASP2, TSSK4,
FOCAD, GPRC5A, MAGIX, DPPA2, PRR16, UTP14A, GIMAP8, ATF4, KCNAB3, FAM90A23, FAM90A7, FAM90A12, FAM90A11, FAM90A24, FAM90A22, SV2A, TOX4, GCNT3, PSMB6, UBTFL1, PKD2L2, PEX5L, ACTR6, TMEM235, FHIP1A,
SPINT2, ZBTB5, PPP1R42, SLC9A1, ZCCHC12, SYTL2, OR1S1, PSPH, PTGES, NPEPL1, SH3YL1, MZT2B, UBE2V1, RPS13, RPRD2, ATP1B4, NEU2, CDKL4, ABCA10, TNN, MSR1, DTX3, PCP2, CLDN9, DUSP13A,
TOP2A, CNGA1, OR4K1, SPATA13, EPDR1, TMEM45A, SLC7A11, ZNF213, RNF148, TMEM270, SLC22A24, ORC4, KREMEN2, CHMP4C, CGB3, IFI6, PRP4K, SHKBP1, TUBA4B, NOP2, ANKHD1-EIF4EBP3, ANKHD1, MOB4, TAS2R7, TMUB1,
COL10A1, PRDX5, SYCP1, KRT84, FLII, NCSTN, ANKRD61, TTLL4, TXNL1, RAB9A, FHIT, TRPA1, ATOSA, CD37, BCS1L, TMC1, CLK4, GUF1, KCNG4, YIPF7, PPP1R3C, LMO2, JPT1, NT5C, SMPDL3B,
RDH5, ZNRF4, ULK3, EVI2A, OR10A7, ITPKA, TMEM74, SRSF10, FMOD, POLR3H, ITGAV, DDX56, GNE, PPRC1, GATD1, CD38, GRPR, HIPK1, MRPS27, CABCOCO1, TTC14, CREBRF, PCDHA4, RBPJ, DCAF6,
HAUS5, TSPO, PRAMEF19, PRAMEF18, OXA1L, HELQ, HKDC1, ARHGAP21, SLFN11, DPP6, SIDT1, ARMCX6, CEP350, YWHAB, BMPR1A, OR52D1, GALNT15, TLR1, VPS29, GKN2, MLKL, ZDHHC13, PALM2AKAP2, OIP5, LTO1,
MIS12, DUSP18, MAGI2, SLC4A1AP, MYL5, ENTHD1, HPD, ZNF549, REPS1, MIGA2, THAP3, RAB42, STAMBPL1, MAP3K4, TMSB4X, DNAJA3, RRP12, TMF1, CCT7, SLC6A17, CLEC4G, CENPL, CATSPERG, HAUS2, LRRC57,
STAP2, UROC1, ERLEC1, GDPGP1, NEIL1, CHGA, BTN3A1, SRGAP1, NODAL, MIPOL1, CYP2E1, MRPL15, NMNAT2, HIGD1A, PGAM5, CSPG5, CD36, FAM81A, CAPN7, MAGED4B, PIH1D2, IL25, FGF7, MYH16, DLX1,
TMED6, FXYD1, E2F2, CDV3, POLR3G, ITIH4, MRPS14, EPB41L5, ELSPBP1, SNW1, PABIR3, CTSK, IL4R, PPEF2, TMEM120B, GTF3C3, ZNF251, TARM1, RPN2, FXR1, DGKA, ARFGAP2, SCP2D1, DBX2, ZNF717,
HPS6, ATAD1, GPRIN1, ZNF708, PSMD3, DIO3, UBE2G2, PPP1R2C, HLA-DQA1, GCSAM, EOGT, LYRM2, SHCBP1L, RASL11B, PPL, HSD17B4, ZBTB26, RPS6KA1, SCUBE2, GNB2, B3GNT4, ANKRD37, SYT5, BTBD17, NUDT11,
NBPF11, FAM236C, HTR1E, USP26, AQP4, RNF111, INMT, SCPPPQ1, RETREG3, COX7B2, TRIM43, HMGB3, TRAPPC1, CNTROB, HLA-DQA2, HIPK4, FAM170A, KRTAP12-1, APELA, CDK2AP2, NGRN, TULP2, SLC16A3, CRH, HINT2,
TMED2, ZNF30, MAGEC3, GMPPB, IER3, SMYD4, HLA-G, SYCP3, MIER3, TIMP3, DCAF4L1, SUCO, OAS2, TMEM8B, ETV5, RGS1, FZD6, CASS4, DPCD, SERPINB7, ZFAND2B, ALMS1, MAGEB16, TFF2, MT4,
PLAC1, FRRS1, RLIG1, BTN2A1, SPATA31E1, ERICH6, LPO, CHTOP, FBXO25, CTSS, TM4SF1, LURAP1, CDC23, PTGDR, SPA17, BTN3A3, ULK4, EXOC4, OBSL1, DRG2, SLC52A1, ABCB11, SLCO2A1, BRDT, TRIM63,
HEYL, SELENOI, ZBTB38, H2AC19, EYA1, SMIM8, PMM2, NDRG3, SPRR2F, IRF7, PNPLA5, SLITRK2, NUGGC, CEP131, ZNF528, HOOK3, ZSCAN26, TMEM86B, ZNF322, HSF2, EXOC5, OCEL1, ACTL8, GTF2E2, TNFSF13,
KRT82, CC2D1B, CTTNBP2, KHDC4, LRP2, OR8G3, ZNF613, PPAN-P2RY11, CFAP53, LZTS1, LEFTY1, GNG7, OR13A1, LRRFIP2, DNAH9, SMIM44, EBF1, EIF4A3, GZMA, GHDC, SSX3, OR52B2, PEX11G, SLC26A7, TGDS,
LILRA1, IFI27L2, IPO8, NR4A1, IGFLR1, SPRR2G, KCNE4, UQCRC1, ZPR1, BEX3, QTRT2, SV2B, MSTN, PHGR1, ZNF706, DPH7, CCM2, CDK11A, FGF8, ACSBG1, APLP2, TUBA8, SRARP, SUSD6, NDFIP2,
DBX1, AURKA, CSTF1, SHMT1, BMERB1, AMER2, LPA, SMIM3, GABRA1, IL22RA1, NKAPD1, MED4, CCR1, KRTAP9-1, SNTB2, KIFBP, CST11, LMOD3, MRPS18B, KCNH7, VPS33A, DUSP10, RPSA2, TRIM75, RCOR2,
SP6, APOC2, RBSN, CCDC74B, PDRG1, ICOS, SNCAIP, TLCD5, SERP1, CENPVL1, FKRP, FOXP4, FKTN, CLEC16A, IL32, STK4, PSEN2, KATNB1, SPIC, TRMT10A, MTTP, GMIP, SLC25A37, BDH2, HBS1L,
PRADC1, ZNF207, EPCAM, FCRL6, SOX30, TOMM34, USP21, RASAL1, TSPAN1, EIF4A2, MCTS1, CSPG4, SPECC1, OR9G9, FGFBP2, NIFK, OR10AG1, IL17F, TEX47, UBAP1L, OVCH1, CIMAP1C, SLC25A45, SORCS2, POLR1A,
PTCD3, DHX8, SOSTDC1, RAMP1, ARPC4-TTLL3, SCAPER, GSDMB, TSPAN16, ALDH3A2, TRIM2, RFPL4B, COPS6, ACY1, NUPR1, EMP3, TRIM56, CHID1, NMRAL1, PRAMEF11, KIF7, ZSCAN9, ZFP69, PAQR5, DGAT2, IL31,
GPR171, NLRP11, TOMM22, ERAP2, CFLAR, PRAMEF6, PRAMEF2, MID1IP1, GRPEL2, MSANTD3-TMEFF1, KLHL24, SYCE2, PRAMEF4, FABP6, FAM156A, LRCH3, SART1, SIGLECL1, FMNL1, MED25, BTAF1, UPK3B, SLFN13, TMEM14A, EIF2AK1,
UBAP1, SNX21, KRTAP22-1, HTR3E, MYL10, TNNC2, DGLUCY, FAM246C, NICOL1, OTULIN-DT, FAM246B, MTPAP, TBC1D15, GNG10, PDIA3, AQR, NOTO, SPPL2A, METTL27, YPEL2, HLTF, ACBD3, ZNF517, MAP7D3, KDM8,
ADRA1B, CHMP6, SYMPK, ST3GAL4, C5, REEP4, MAP1S, XRCC1, ANKRD6, ZNRF2, CHCHD1, ZNF792, RAB30, TIMMDC1, CPA6, FLRT2, MTRES1, PLEK2, GPM6B, DBF4B, SIRT7, ALAS1, PTRHD1, ZNF205, CREB3L2,
AKR1D1, ZDHHC21, STAG2, ALKBH5, PCSK7, CALU, DAPK1, TSC2, RBL2, ABCC6, TMEM81, TMC3, ELF5, BPNT1, ALDH9A1, TRPM1, CRYZL1, PGAP3, ESRP2, FAM120AOS, BOC, KIAA1586, PABPC1L2B, NPBWR1, TMEM209,
CCDC97, CHMP5, BRF2, ADGRG1, KCTD19, LRRC36, KLRC1, GPR65, HTN3, NPIPB3, NPIPB4, TMOD3, ZNF333, CCL7, ZNF155, KRT27, DECR1, FARP1, PTPRB, NHLH1, NLRP9, PLPPR1, EML1, CRACR2A, TNNI1,
POLR1G, BTN1A1, TMPRSS11D, SPZ1, TTC33, RHOD, SLC9A9, HAVCR1, BANF1, NLRP13, SARM1, KATNIP, ATP6V0A1, TRNT1, IL5RA, NCF1, GPAT2, LMNTD1, TEX13A, HSD11B1, AKR1C1, TSG101, KRT78, CHRNB3, GPR142,
GSTM4, ATP1A2, FATE1, PFDN1, LMAN2, LYRM1, PTPN7, CLDN23, KLC4, CAPN12, TMOD1, POU2AF2, WNT8B, HBE1, OR51B5, HBG2, PIK3R3, SMARCE1, DRD5, GIMD1, TAF1B, SRPK2, ACTR5, SPDYE6, PSORS1C1,
ARHGEF26, LRRN4, DHRS7B, ATP6V1C2, WDR70, SLC27A1, NPIPA2, MRPL37, RPL37, ADAMTS4, SAXO5, ELOC, HHEX, ZNF607, CNOT9, INKA1, GFAP, ADAMTSL4-AS2, MBTD1, ZSCAN5A, ZNF235, SOAT2, CA3, VIPR2, ZMYM3,
TMEM35B, LHX8, OR3A1, RADX, GTF3C6, EFNA1, KIR3DL3, PCSK6, NDUFAF1, INTS8, DEFB103A, FASLG, RETREG2, CTSF, PILRB, GLRX3, PANX3, TSPAN8, SCML1, RNF151, STAT3, ID1, MMP1, OR2K2, KRT32,
DIDO1, PLEK, KLHL11, MAVS, NLRP2, CD276, MED21, MEIOC, TMEM265, NIPAL4, LYST, HCN3, ZKSCAN1, DSCAML1, SMIM15, DEF8, MCMBP, PDPR, CCPG1, PIERCE2, LTBR, BTBD10, KBTBD3, ZNF284, RPL10A,
NPAS3, NCBP2, BMP5, HINT1, AP3M2, TCP11L2, GOLGA6L2, MPZL1, TBX4, MDFIC, PRKCD, FRA10AC1, FAM3C, NONO, ERLN, SPIDR, INHBE, MUC20, SLC50A1, GARNL3, AHNAK, SYT14, SDR9C7, MYBPH, DQX1,
DNAJA4, NAE1, FOXD2, LEF1, CDK5R1, ABCA13, RHOXF2B, TCEA1, COL6A5, EXO1, SPINK7, ZDHHC1, DUS4L, FIS1, OR2H1, IQCK, PCOLCE, NPIPB9, STEEP1, BUB1B, FGD2, IL31RA, TMPRSS5, C5AR2, NEU4,
PGPEP1, ZNF621, MEF2B, RNF212B, BORCS8-MEF2B, SYF2, MMP13, RAP2C, SERPINB2, PRB4, MKI67, SACK1B, ZNF451, SP8, TRIT1, KLHL5, KIR2DS2, VPS53, SIX4, ZNF585B, POT1, ZIC3, NCR3LG1, SCG5, TMEM247,
GASK1B, XRN1, CELA3B, MTCL3, CYRIA, TYRP1, MED9, NCK1, CCDC12, CCDC18, POTEI, ZNF160, XRCC4, ATXN7L3, ZNF417, LYZL4, HHLA2, ZNF564, SLC9C1, AIFM2, GAPDHS, ST6GALNAC1, MAFG, GNL3, MRPS23,
POLR2L, SEPTIN8, CHLSN, ZNF383, ZFP92, LCE1B, POM121C, OR52J3, LGI2, NOLC1, UTP18, PPFIA1, SEMA3B, PSMD12, DERA, CFB, CCNY, PCGF6, MX1, KLB, CFAP68, PUM3, OR2B3, TMEM272, BPGM,
ZNF682, CAV3, APOA1, TCF19, CCHCR1, TEKT5, AFAP1L2, MYOZ1, GAGE12C, GAGE1, GAGE13, GAGE12H, GAGE12J, GAGE12D, GAGE12E, GAGE12F, GAGE12G, GAGE2E, GAGE2A, TAAR9, STYXL2, PKIB, SERINC1, MSRB2, CD244,
CHCHD6, AKR1A1, CSTF3, SERPINE1, MEAK7, CPPED1, PPP2R3C, ZBTB1, RGS4, DNPH1, SPRY3, FCER1G, SCRN2, CYP3A4, ZNF395, TIGD6, B9D2, UBN1, KIR2DS4, AK4, CLCN3, NEK1, GINS2, PATL1, MRPL48,
UEVLD, PLEKHA4, FAM184A, GLIPR1, LRRN4CL, SIPA1L1, IMPA2, SIGLEC16, PLPPR2, ZNF629, PLXNA3, PBX4, ZBTB32, DNASE2, PCYOX1, SYCP2, U2AF2, PABPC5, ZNF624, ADH1A, DCC, TSR3, CCDC186, GNPTG, ADAM20,
PHF14, STUB1, SUPT5H, RPS16, LSM10, UBFD1, EARS2, DAZ3, DAZ1, NT5C1B-RDH14, JDP2, FUT3, TNS1, ULBP2, RTL8B, AIF1L, RYBP, ZNF10, NPRL2, SLC26A2, SPIN2B, MMP3, COX11, STXBP4, SPANXN5,
AMIGO1, APOBEC3H, DNPEP, NFKBID, UNC93A, KIAA1549L, ADAT3, TRAF5, CCKAR, VAC14, FOXO3B, MDGA2, FOXA1, ITPRID2, ADRA2A, EIF3C, CRELD2, ZNF275, EYA3, CD200R1, ANXA9, AVEN, BYSL, CCDC116, AMHR2

Link: https://ncbi.nlm.nih.gov/gene/644524
